Gene list: PMC4450512-elife07186s003.xlsx-4hrFGF-FGF-PD Down
Species: Homo sapiens
Database: Enrichr library Rummagene signatures
Study: PMC4450512
Set type: gene sets mined from supplementary tables of open-access papers
Resource: https://rummagene.com/

Labelled down (202):
SPRY2, IPO7, FOS, ZFP36L2, RASA1, KLHDC8A, DOCK4, PTPN13, CH25H, MTAP, IFFO2, NAF1, DIMT1, RRS1, PTPN12, DYRK3, ADAM19, EGR3, FOXS1, JADE2, MAP3K6, DUSP5, KLF13, NOCT, BHLHE40,
PTPRE, STING1, GCNT4, ETV5, FOSB, RAI14, MEGF10, TMEM200A, KCTD11, EMP1, GALNT3, FHL2, CAMK1D, FLRT2, SIPA1L2, SPRY4, DAPK2, SLC2A1, AREG, PHC2, TNFSF11, JUNB, P2RY2, LARP4, SEMA4B,
ERRFI1, CCNYL1, NOP2, MERTK, SOAT1, EGR1, SOWAHC, ETV1, MTMR10, CCND1, MGP, EVA1A, ITGA4, RPF2, IL18RAP, SOCS5, PLK3, TRMT10C, GLYAT, OTUD4, RAP1GAP2, TM4SF1, RASA3, URB2, LRRC8D,
FKBP5, CTTNBP2NL, SH2D5, KLF10, CCNYL3, SEMA7A, LBH, IL17RA, DOK1, PTGS2, LRRC8C, TNFAIP2, ARSJ, NAV3, NOPCHAP1, IL4R, FGD6, PRKG2, TFPI2, POLR3G, UTP4, MAST4, SGMS2, TBC1D1, TP53BP2,
MAT2A, S1PR1, SLC29A2, ZNF697, CHCHD4, KCNF1, EREG, QTRT2, NIFK, TOMM70, SPRY1, MYCT1, WDR43, TRIB1, SH3RF1, HK2, PHLDA1, ARL4C, TSR1, SPHK1, EGR2, MYCN, GRWD1, MAFF, EAF1,
RCL1, TAF4B, EIF1AX, SLC16A1, VAV3, ROCK2, SLC2A3, FOSL1, HBEGF, PLPP3, POLR1F, NOL9, VCAM1, PIM3, EIF1AY, CCN1, LRATD2, RNF39, EPHA2, TIAM2, NAA25, RIOK2, MDN1, UBASH3B, GJB3,
ANKRD28, IL34, SLC25A30, NMT2, APLN, FBXO28, ANKH, MEOX1, DUSP6, CMTR2, DOCK5, MPHOSPH10, SLC4A7, URB1, IER2, RBPJ, BCL10, RND1, CTDP1, NOC3L, UPP1, ETV4, LIF, RSL1D1, PUS7,
SIPA1L3, HIVEP3, ELK3, PPARGC1B, SLC2A14, TUBA1C, F2RL1, OSBPL3, FHDC1, POLR1B, DDX21, HEATR1, F2R, PARD6B, CCNYL2, SDC4, RGS16, TGFA, FAM110C, ARC, TCIM, SPRR1A, CNNM4, DUSP4, NOL10,
F3, GFPT2
